# Endothelial cell, Lung

Organism: Homo sapiens
Source: CellMarker 2.0
Tissue: Lung
Condition: normal

Marker genes (24):
- BMX (BMX non-receptor tyrosine kinase): experiment (PMID 34876692)
- CA4 (carbonic anhydrase 4): experiment (PMID 34876692, 35078977)
- CD34 (CD34 molecule): experiment (PMID 12388336, 16234507, 19465515)
- CDH5 (cadherin 5): reported as CD144; experiment (PMID 26410868, 34030460, 34049947)
- CLDN5 (claudin 5): experiment (PMID 33057196, 34030460)
- CLND5: experiment (PMID 33083004)
- COL15A1 (collagen type XV alpha 1 chain): experiment (PMID 32832599, 35078977)
- CPE (carboxypeptidase E): experiment (PMID 34876692, 35078977)
- CXCL12 (C-X-C motif chemokine ligand 12): experiment (PMID 33707239)
- DKK2 (dickkopf Wnt signaling pathway inhibitor 2): experiment (PMID 34876692, 35078977)
- EDNRB (endothelin receptor type B): experiment (PMID 33707239, 34876692)
- Endomucin: experiment (PMID 11594763)
- ENG (endoglin): experiment (PMID 35213222)
- ERG (ETS transcription factor ERG): experiment (PMID 34030460)
- FLT1 (fms related receptor tyrosine kinase 1): experiment (PMID 12388336)
- KDR (kinase insert domain receptor): experiment (PMID 12388336)
- LYVE1 (lymphatic vessel endothelial hyaluronan receptor 1): reported as LYVE-1; experiment (PMID 22154125, 35078977)
- MCAM (melanoma cell adhesion molecule): reported as CD146; experiment (PMID 26410868)
- PECAM1 (platelet and endothelial cell adhesion molecule 1): reported as CD31, PECAM-1; experiment (PMID 11734454, 16234507, 17481912, 23425195, 26410868, 31233341, 31834999, 32832598, 32832599, 34030460, 34715018)
- PROX1 (prospero homeobox 1): experiment (PMID 34876692)
- PTPRC (protein tyrosine phosphatase receptor type C): experiment (PMID 32832598)
- ven: experiment (PMID 33707239)
- von Willebrand factor: experiment (PMID 12388336)
- VWF (von Willebrand factor): experiment (PMID 16234507, 33541093, 35078977)

Cell Ontology: CL:0000115
Papers: Human endomucin is an endothelial marker. Biochemical and biophysical research communications 2001 (PMID 11594763) | Disrupted pulmonary vasculature and decreased vascular endothelial growth factor, Flt-1, and TIE-2 in human infants dying with bronchopulmonary dysplasia. American journal of respiratory and critical care medicine 2001 (PMID 11734454) | Characterization of CD34+ cells isolated from human fetal lung. American journal of physiology. Lung cellular and molecular physiology 2002 (PMID 12388336) | Immunohistochemical expression of endothelial markers CD31, CD34, von Willebrand factor, and Fli-1 in normal human tissues. The journal of histochemistry and cytochemistry : official journal of the Histochemistry Society 2005 (PMID 16234507) | Vascular endothelial growth factor increases pulmonary vascular permeability in cystic fibrosis patients undergoing lung transplantation. European journal of cardio-thoracic surgery : official journal of the European 2007 (PMID 17481912) | Immunotargeting and cloning of two CD34 variants exhibiting restricted expression in adult rat endothelia in vivo. American journal of physiology. Lung cellular and molecular physiology 2009 (PMID 19465515) | Lymphangiogenesis in COPD: another link in the pathogenesis of the disease. Respiratory medicine 2011 (PMID 22154125) | Isolation and characterisation of human pulmonary microvascular endothelial cells from patients with severe emphysema. Respiratory research 2013 (PMID 23425195)
